# TG(20:5(5Z,8Z,11Z,14Z,17Z)/16:1(9Z)/22:5(7Z,10Z,13Z,16Z,19Z))

Organism: Homo sapiens
Source: Harmonizome dataset HMDB Metabolites of Enzymes
Set type: metabolite
Association: protein-metabolite associations by manual literature curation
Measurement: association by literature curation

Genes (34):
- PNLIPRP2 (pancreatic lipase related protein 2 (gene/pseudogene))
- PNPLA3 (patatin like domain 3, 1-acylglycerol-3-phosphate O-acyltransferase)
- LIPC (lipase C, hepatic type)
- APOA4 (apolipoprotein A4)
- DGAT1 (diacylglycerol O-acyltransferase 1)
- LPL (lipoprotein lipase)
- LIPF (lipase F, gastric type)
- CD36 (CD36 molecule (CD36 blood group))
- APOA5 (apolipoprotein A5)
- MOGAT3 (monoacylglycerol O-acyltransferase 3)
- MTTP (microsomal triglyceride transfer protein)
- DGAT2 (diacylglycerol O-acyltransferase 2)
- MGLL (monoglyceride lipase)
- CETP (cholesteryl ester transfer protein)
- CEL (carboxyl ester lipase)
- PNLIP (pancreatic lipase)
- LIPA (lipase A, lysosomal acid type)
- SLC27A1 (solute carrier family 27 member 1)
- PNLIPRP1 (pancreatic lipase related protein 1)
- CPT1A (carnitine palmitoyltransferase 1A)
- PLB1 (phospholipase B1)
- P4HB (prolyl 4-hydroxylase subunit beta)
- APOB (apolipoprotein B)
- APOC3 (apolipoprotein C3)
- MOGAT1 (monoacylglycerol O-acyltransferase 1)
- MOGAT2 (monoacylglycerol O-acyltransferase 2)
- APOA1 (apolipoprotein A1)
- CES1 (carboxylesterase 1)
- PNPLA4 (patatin like domain 4, phospholipase and triacylglycerol lipase)
- LIPE (lipase E, hormone sensitive type)
- APOE (apolipoprotein E)
- CPT1B (carnitine palmitoyltransferase 1B)
- LIPG (lipase G, endothelial type)
- CPT2 (carnitine palmitoyltransferase 2)

Link: http://www.hmdb.ca/metabolites/HMDB55718
